# specific granule

Organism: Homo sapiens
Source: miEAA, miRPathDB GO Cellular component mature

microRNAs (2):
hsa-miR-155-5p, hsa-miR-34a-5p
